Gene set: MP_FUSED_METATARSAL_BONES
Species: Mus musculus
Database: MSigDB 2026.2.Mm, Mammalian Phenotype Ontology
Description: improper union of the five bones of the hindpaws/feet that articulate proximally with the cuneiform and cuboid bones of the tarsus and distally with the phalanges
Exact source: MP:0004642

Members (7):
- Bmpr1b (bone morphogenetic protein receptor, type 1B)
- Fmn1 (formin 1)
- Lrp4 (low density lipoprotein receptor-related protein 4)
- Smoc1 (SPARC related modular calcium binding 1)
- Zbtb16 (zinc finger and BTB domain containing 16)
- Zeb1 (zinc finger E-box binding homeobox 1)
- Zic2 (zinc finger protein of the cerebellum 2)
